Cell type: Neural cells, Breast
Species: Mus musculus
Database: singleCellBase
Subtypes: Neu-3
Papers: Single-cell RNA-sequencing reveals distinct patterns of cell state heterogeneity in Mouse models of breast cancer
Tissue: Breast

Markers, PMID 32840210 (3):
Aqp5, Cd36, Cited4
